# AAUCACU

Organism: Homo sapiens
Source: miEAA, miRBase Seed family mature

microRNAs (1):
- hsa-miR-34b-3p
